Set: TG(20:3n6/22:5(4Z,7Z,10Z,13Z,16Z)/18:4(6Z,9Z,12Z,15Z))
Species: Homo sapiens
Database: Harmonizome dataset HMDB Metabolites of Enzymes
Link: http://www.hmdb.ca/metabolites/HMDB53923
Set type: metabolite
Association: protein-metabolite associations by manual literature curation
Measurement: association by literature curation

Genes (34):
- APOE (apolipoprotein E)
- LIPA (lipase A, lysosomal acid type)
- PNPLA3 (patatin like domain 3, 1-acylglycerol-3-phosphate O-acyltransferase)
- MOGAT2 (monoacylglycerol O-acyltransferase 2)
- PLB1 (phospholipase B1)
- LIPC (lipase C, hepatic type)
- PNPLA4 (patatin like domain 4, phospholipase and triacylglycerol lipase)
- CETP (cholesteryl ester transfer protein)
- CD36 (CD36 molecule (CD36 blood group))
- PNLIPRP1 (pancreatic lipase related protein 1)
- MTTP (microsomal triglyceride transfer protein)
- APOA4 (apolipoprotein A4)
- DGAT1 (diacylglycerol O-acyltransferase 1)
- DGAT2 (diacylglycerol O-acyltransferase 2)
- APOB (apolipoprotein B)
- LPL (lipoprotein lipase)
- LIPE (lipase E, hormone sensitive type)
- PNLIPRP2 (pancreatic lipase related protein 2 (gene/pseudogene))
- MOGAT3 (monoacylglycerol O-acyltransferase 3)
- CEL (carboxyl ester lipase)
- P4HB (prolyl 4-hydroxylase subunit beta)
- LIPF (lipase F, gastric type)
- SLC27A1 (solute carrier family 27 member 1)
- MGLL (monoglyceride lipase)
- MOGAT1 (monoacylglycerol O-acyltransferase 1)
- PNLIP (pancreatic lipase)
- CPT2 (carnitine palmitoyltransferase 2)
- CPT1A (carnitine palmitoyltransferase 1A)
- APOA1 (apolipoprotein A1)
- CPT1B (carnitine palmitoyltransferase 1B)
- LIPG (lipase G, endothelial type)
- APOA5 (apolipoprotein A5)
- CES1 (carboxylesterase 1)
- APOC3 (apolipoprotein C3)
